# TENOXICAM

Organism: Homo sapiens
Source: DGIdb

Targets (5):
- BAZ2B (bromodomain adjacent to zinc finger domain 2B): DTC
- CYP2C9 (cytochrome P450 family 2 subfamily C member 9): PharmGKB
- KDM4A (lysine demethylase 4A): DTC
- PTGS1 (prostaglandin-endoperoxide synthase 1): TEND, TdgClinicalTrial
- PTGS2 (prostaglandin-endoperoxide synthase 2): TEND, TTD, TdgClinicalTrial
